Organism: Danio rerio
Source: Gene Ontology annotations
Aspect: molecular function
Evidence codes: IEA electronic annotation

Genes annotated directly (3):
- mdh1aa: enables, IEA
- mdh1ab: enables, IEA
- mdh1b: enables, IEA

Further genes annotated to more specific terms (1):
- me2 (malic enzyme 2, NAD(+)-dependent, mitochondrial)

GO term: malate dehydrogenase activity
Catalysis of the reversible conversion of pyruvate or oxaloacetate to malate.
Identifier: GO:0016615
Parent terms: is a oxidoreductase activity, acting on CH-OH group of donors
Child terms with annotated genes: malic enzyme activity (1); L-malate dehydrogenase (NAD+) activity (3)
